# anion binding

Organism: Homo sapiens
Source: Harmonizome dataset GO Molecular Function Annotations 2025
Set type: molecular function
Association: gene-molecular function associations from curated gene annotations
Measurement: association by literature curation

Interacting selectively and non-covalently with anions, charged atoms or groups of atoms with a net negative charge. (Gene Ontology, GO_0043168)

Genes (403):
NUDT16, ACE, SIRT3, KDSR, ARAP2, RAB5B, HMGCR, PLPBP, WASHC2C, PLEKHA1, SLC19A1, MED12, SRR, ADSS1, DECR1, PNPO, CHST14, ITPR2, RAB26, ANXA13, COQ8A, ABAT, DEFB4A, PARP14, RAPGEF4,
CNGB3, POPDC3, MYH10, GCDH, RAG2, MTPAP, ALOX15, SLC34A2, NLRP3, HCN1, RAB9A, PDE2A, DIRAS2, PLCD1, KRIT1, GLE1, KMO, PLEKHA2, VDAC2, MAOA, NOD2, ETFDH, GSR, NANOS3, ARL3,
PLEKHN1, CNGA1, PLEKHB2, SIRT5, RHEB, PLEKHA5, SDCBP, MAPKAP1, GRHPR, NOX5, ARAP1, MICALL1, KDM1A, MIURF, PITPNM1, HACL2, FOXRED2, PPOX, TRPM3, RAB4A, RASEF, JPH2, AKT1, TRPC7, WIPI1,
TRPC1, FOLH1, RALA, PDE5A, SYT7, STING1, RAB10, PARD3, PLCZ1, SDCBP2, CBR3, AKR1C1, TIRAP, COMMD1, GLTPD2, GNAT1, AKR1C2, CNGA4, KCNJ1, MSH2, SLC9A1, RAB21, ABCG1, CYTH3, PYGM,
PYGL, GFER, RPH3A, GCLC, SEC14L2, CERT1, RRAS, PDE4A, CIDEA, CRYL1, PRKAG3, NME2, GSDMB, RIT2, NOX4, PRKAR1B, ZC3HAV1, OGT, NANOS1, NPRL3, SIRT7, ETFA, PPP5C, NQO2, RAP2A,
RAB42, ITPR1, PLTP, MTOR, GRID2, FCHSD2, ATP13A2, HSD17B1, ZFYVE16, ATP5F1D, UXS1, ACOX3, MPPED2, PITPNC1, ADAP2, RAPGEF6, PHYH, ACCS, GLDC, GNAI1, RAB31, CNGA3, DNM1, RAB5C, RERG,
HAO1, PRKAR2B, ITPR3, PPY, RAB43, PRKAG2, SDHA, TRPC6, CLVS2, RAB9B, RELA, RAB8A, PLA2G4A, PACSIN2, CIDEC, NDOR1, ACOX2, RAN, PGK1, TRPC4, GMDS, TULP1, PRKAR1A, PDE10A, ACADVL,
RAB3B, WDR45, MTO1, FLII, GRID1, PGK2, RAB14, DEPTOR, CYBB, SEPTIN12, MARK1, GSDMD, RAB27A, PARP9, ACTA1, ANXA8L1, ADCY10, ACSS2, ANXA2, AMER2, EXOC1, LCN1, PHLDA3, RAP2C, KCNQ1,
AMY1C, VSIG2, RHEBL1, SESTD1, PDE4B, NCAPG, ARAP3, SH3PXD2B, TULP3, RRAGC, AMER1, RALB, MTHFR, TTPA, IQGAP2, MYH9, ACOX1, RAB35, BCL11B, ERN1, ARF6, SNX20, XDH, ADSS2, AIFM2,
CISD1, RAP1A, SHMT2, DIRAS3, ZFYVE1, POPDC2, CPTP, DPYD, ATP5F1A, KIF16B, NRAS, RAB27B, MTRR, TWF2, RASL12, PTGES2, ERAS, SCIN, GSDME, FBF1, PCDHGA5, OSBPL2, DUS2, TRPC5, AMER3,
APRT, SAMHD1, MAOB, KCNJ2, TP53I3, CRYZ, KCNAB1, SMPD3, AMY2A, GNAI3, SHMT1, HRAS, SNX18, PFN2, SIRT4, PLA2G4E, SBDS, TDG, RAPGEF3, PLEKHA8, PLEK, GSDMA, RAB2A, MTHFD2, RAP2B,
PLCB1, PPCDC, RAPGEF2, GLTP, ADAP1, RAP1B, FERMT2, LONP1, CNGA2, MSH6, LDLRAP1, GRAMD2A, RAB29, AGXT, RAB18, RAB5A, FUNDC2, RAB12, AMY1A, GAB2, GRAMD1B, OAT, ARL8B, RNLS, DNM2,
WIPI2, OBSCN, DHFR, BTK, NANOS2, SRP54, PCK1, LBR, HIP1R, MYO6, AK8, MYO1G, IYD, LDHD, FZD7, TWF1, ASTN2, CFAP45, MRAS, TRIM23, FBP1, VILL, PLEKHA4, PDXK, AMY1B,
DIRAS1, SYT2, RAB28, CNGB1, LOC102724560, RRAGD, WDR45B, POPDC1, PSAT1, CYTH2, SYTL2, RRAS2, HIP1, PICALM, MYO10, PDE11A, MYO1B, AOX1, PYGB, FCHO2, PDE4D, SIRT1, DYNC1LI1, VIL1, RTBDN,
PRKAG1, SVIL, AVIL, SNX21, RAB8B, ADH7, SIRT6, XPR1, SIRT2, TPCN2, KCNJ3, THNSL2, HPGD, NLGN4X, PARP15, CBR4, GSDMC, PCDHB16, ACOXL, IQGAP1, ABCD1, PFN1, G6PC1, RAB7A, TRPC3,
PRKAR2A, ACADL, MYO9B, MYO18A, GBP1, NCF1, ACTN2, HADH, RAB22A, DAPP1, RAB17, CNBD2, GSN, RACGAP1, HIF1AN, UQCC3, GMNN, CLVS1, CGAS, SNAP91, SNX3, HSD17B8, SNX14, ARHGAP9, QDPR,
PITPNA, FRMPD4, MYO3A

Link: http://amigo.geneontology.org/amigo/term/GO:0043168
